desmosome maintenance
Homo sapiens, Gene Ontology annotations

The maintenance of a desmosome. A desmosome is a patch-like intercellular junctions found in vertebrate tissues, consisting of parallel zones of two cell membranes, separated by an interspace of 25-35 nm, and having dense fibrillar plaques in the subjacent cytoplasm.

Identifier: GO:0002160
Parent terms: is a desmosome organization; is a cell-cell junction maintenance
Aspect: biological process
Evidence codes: IEA electronic annotation; ISS sequence or structural similarity

Genes annotated directly (3):
- DSC1 (desmocollin 1): involved in, ISS; IEA
- DSP (desmoplakin): involved in, ISS; IEA
- PKP1 (plakophilin 1): involved in, IEA
